CSNK2A1
Homo sapiens, Harmonizome dataset Pathway Commons Protein-Protein Interactions

casein kinase 2, alpha 1 polypeptide. Casein kinase II is a serine/threonine protein kinase that phosphorylates acidic proteins such as casein. It is involved in various cellular processes, including cell cycle control, apoptosis, and circadian rhythm. The kinase exists as a tetramer and is composed of an alpha, an alpha-prime, and two beta subunits. The alpha subunits contain the catalytic activity while the beta subunits undergo autophosphorylation. The protein encoded by this gene represents the alpha subunit. While this gene is found on chromosome 20, a related transcribed pseudogene is found on chromosome 11. Three transcript variants encoding two different proteins have been found for this gene. [provided by RefSeq, Jul 2014] (NCBI Entrez Gene Database, 1457)

Link: http://www.ncbi.nlm.nih.gov/gene/1457
Set type: interacting protein
Association: protein-protein associations from low-throughput or high-throughput protein-protein interaction data
Measurement: association by data aggregation

Genes (2014):
SEPTIN2, DAP3, PSMC1, H2BC21, HNRNPD, EIF3H, UBE4A, EPHB2, C1R, CKAP5, IDH2, FYCO1, MAP1A, BIRC6, SRPX, MBD2, DIAPH1, OGA, SRSF10, PSMD3, SLIRP, HSPA5, TRMT61A, PHLPP1, LIMK1,
DHX15, PAK1, PCDHB15, PCDH7, DCAF6, RPLP2, RPL21, MYO1B, SRPK3, ACOT13, FERMT3, ANXA2, HDAC6, PSMG2, RPL32, APP, CLTB, CORO1B, NHP2, POLR2C, MAP3K2, TANK, SUMO1, MYF5, TRAP1,
RAD17, AUTS2, PCDHAC2, EIF4G3, CDH20, PDCD10, PRDX6, ACADM, MAPK14, USP24, RPL23, RPL8, CNOT12, PRKDC, SUPT6H, PKN2, SUB1, HIPK1, NAA15, ZNF512B, RPS5, RPRD2, NTRK1, KRT80, PPP1R13B,
ATXN3, CDC5L, TUBA1B, DCD, KIT, FBXO22, MCRS1, EPB41L2, SRPK2, TAF1C, XRCC1, KTN1, MELK, DIMT1, ZFP14, TP53BP2, ARHGEF6, PARD3, BBX, PEF1, PACS1, PIP4K2A, ANKRD26, KRT19, NECAP2,
GMDS, MFAP1, COPS3, DMWD, SERBP1, RPL24, ACVR1, NUCLEOLIN, ASAH1, WWP2, ARG1, KYAT3, NAP1L4, NRDC, CSN2, CARD9, GABARAPL2, TUBB, AIMP2, FIBP, XRCC6, MATR3, TEC, PSMC4, STARD10,
H2BC17, RPL19, NME1, IPO7, CREBBP, UTRN, SDHA, TBK1, RPS10, GGCT, DNAJC10, STK4, KLHL12, TAF2, PTEN, RPS6, P3H1, EPB41, RASSF7, TMEM94, PFKFB3, ZC3H18, PCDHGB1, SERPINF1, SREK1,
YLPM1, GABRR1, F8, PSME3IP1, FLNA, PPP2R2C, VAMP4, CIZ1, TRMT11, TUBB1, STOM, PPP1R2, EP300, RPLP0, CDH24, DOK1, LARS1, KMT2A, CDH15, SRRM1, ZNF609, CLINT1, TARS1, RPL18, EIF4G1,
ACAT2, PCDHGA7, SMARCC2, MAP3K11, SRRM2, EIF4EBP3, SNRPC, ARHGEF11, SDC3, CSK, POLR1A, HSPA4, RALY, HACD3, SINHCAF, ACOT8, ACTR2, CSE1L, BCAP31, MAP4K2, IP6K2, EPHB1, MTA2, CDH1, RAP2B,
BCLAF1, WDR44, PURB, RBM14, CDKN2A, LTV1, PCDHA10, NCBP1, UBAC1, RRBP1, CBX7, RAB7A, PCNA, PRKAB1, CAV2, S100A14, UBE2O, PIGK, MDC1, MTA1, GFAP, JAK2, FGFR1, ZMYM3, PHF21A,
RPL27A, ZNF827, HIRIP3, GCN1, GATAD2B, SEPTIN9, ARK2N, WRN, SNRPD1, MAX, PI4KA, VCP, NUP214, MRE11, FAF1, BDP1, NCF1, EEA1, PCDHB13, SEC23A, EMSY, PCDHGB7, RNH1, PCBP1, PSMB5,
RPS3A, PCDHA1, KRT16, PPIB, PCDHGA3, RCOR3, PCGF5, EWSR1, DDX54, FNTA, F5, ARAF, PSMA4, MAPK1, PPP2CA, EPHB4, KLB, TIMM50, TAF1, PLA2G12A, AFF4, CDK11A, SDE2, PAF1, TOP1,
MEPCE, KANK2, TMED2, PCDHA7, PCDHGB4, ATG3, CDH5, PCMT1, ANAPC7, PCDH1, HOXB9, PRNP, KIF20B, PSMB4, EIF4G2, SNRPA, IL16, CDK13, SMC3, CDH2, CWC22, ACIN1, ABL1, WEE1, VANGL1,
CELF2, PTK2, PLOD3, PAK4, CDH4, ATP2B1, CTDP1, WWP1, CNOT1, IRS1, TMOD3, PLEKHO1, YWHAE, FAM120A, SMC4, KRT6B, CDH11, MRPS22, RPS7, PARP1, NQO2, KIF1C, HNRNPAB, TBP, BCR,
TRIM11, KRT4, MRPS28, NDUFA2, PRKAB2, H2BC7, PRKACA, RPS15, CDH16, DYNC1I2, ARID4A, CLIC5, G3BP2, IWS1, LRP11, HRNR, CBX1, STK16, CCT4, ARRB2, ASIC3, ARHGEF12, PRKCI, CSNK1A1, PGGT1B,
XRCC4, UBE2N, GNPAT, POTEKP, PHC1, PRKCSH, UBE2M, PCDHB2, AZI2, RPS6KA3, YBX1, GMNN, MRPS11, RAD1, PRICKLE3, RTRAF, RAD50, SGPL1, DGKE, WDR26, ALDH3A2, AMPD1, KRT13, GALE, POLR2H,
MNAT1, CELSR1, ENY2, CFL1, KPNA1, EMG1, COPA, KRT71, SIK2, ZC3H15, TBKBP1, S100A9, PKM, SNRPD3, AP2A1, CDH12, KRT6A, TP53BP1, NIPSNAP2, NKTR, HMOX2, PRMT5, MRPL38, RPS21, KPNA2,
H1-3, CAPZA1, PCDHGC4, EIF3C, PRPF38B, MCM7, BCL11A, GSTO1, EPN1, FKBP4, H2AX, CCNL2, GPATCH8, RPS11, CDHR2, ARPC3, VCL, NAA10, CYP2C8, NRP1, PCGF3, STC2, KHDRBS1, ESD, C1QBP,
HTATSF1, MDFIC, STXBP3, RPS16, PLEC, NUP210, SKIC3, PTPA, JAK1, MCM2, PRPF3, POFUT2, SIPA1, CALM1, RPS6KA1, PAFAH1B1, VPS28, RPS27, FLG, CCDC6, RPS6KB1, SLX4, ZNF33A, AGO3, CSNK1E,
LEO1, PCDHA2, MTOR, ACTL6A, CTSD, CSNK1D, APEX1, UTP18, EIF4B, RBM15B, FARSB, PHC2, MRPL12, PARP12, HSPA6, CDH19, SLC25A4, ATP1A1, APOBEC3B, COMT, TMED1, RARS1, ALKBH2, HOXB7, FHOD3,
CCT8, SCML1, SRC, CALU, EIF3A, DDX17, GEMIN5, PSMD4, TCOF1, PSIP1, SLC3A2, DIS3L2, AQP4, TK1, TOP2A, PRKCQ, RNF11, CLIC2, BRD3, MAP4K5, TAF1A, RPS6KA2, PRKCD, CCT3, CSN1S1,
SP1, PPA1, SDAD1, PSMD1, SPTAN1, CAND1, CDC27, PSMC3, PTPRC, NUP205, ZNF326, GTF2A1, FMR1, HBA2, NIPSNAP1, CCNH, MRPL44, SPIN1, ZKSCAN7, FKBP3, SAFB2, GAPVD1, SSR4, CDK3, GPI,
TRIM41, EIF5B, GOLGA2, SLK, SF3B3, PIP4K2C, SAMHD1, MAT2A, CLTA, SNCA, AGO1, PIP4K2B, LRCH2, CBX3, F11R, GFPT1, STRAP, GPRC5A, PHLPP2, H1-2, PCDH20, CUX2, MAPK10, TMPO, ACTN4,
SIK3, DLST, RPS23, EXOSC10, CHLSN, EIF4A2, TUBA1C, RPN2, TPM3, RSF1, SCOC, NOP56, TRA2A, PRPF38A, MAP4, CAPZA2, NCOA2, MYCN, FGF1, ZNF717, SPINDOC, MAPK3, MYCBP2, TMX1, ZNF687,
SETD1A, ALDH1B1, XRCC5, AURKB, HSP90AB2P, H2AC4, SPR, ACVR2B, SPRR2E, KDM1A, BCL11B, PSMA3, HNRNPU, MCM6, TYMS, FER, SURF4, CAMK2D, ARID5B, SF3A1, RPS17, GPN1, PDCD11, ARPC5L, TNK2,
TPR, USP34, RPL14, LDHB, DARS1, AP2B1, RPL26, CNN2, ACOX3, GNL3, GEMIN4, RUVBL1, AZGP1, FTSJ3, CUL5, BYSL, HAGHL, SNAI1, RIOK2, PSMD12, ABCF1, DCAF7, KANK1, KCNAB1, KHSRP,
ATG4B, EGR1, TMED10, ALDOA, NACA, MRPS21, SYK, VPS35, TFAM, SMAP2, CLASP2, ITGAV, GAPDH, TYK2, DDX5, MME, AIMP1, USP12, TNFRSF14, CBX8, PABPC1, SCYL2, CSNK2A2, ABL2, CDK4,
AP2A2, CCT7, LBR, ZMYND11, PABIR2, RBM15, SLC5A3, USP9X, IQSEC1, MET, RPS26, SRSF1, FEN1, DCTPP1, SRF, TAOK3, PRRC2C, SLC25A13, ZFR, HDAC1, ALB, PPP1R12A, PDIA6, CAMK2B, YWHAH,
STK11, PCGF6, PDLIM5, KRT2, GSTK1, CPVL, EIF3J, PHB1, RPLP1, PSMA5, INPPL1, ZNF546, RPS6KA5, HMG20A, RASSF1, PPP1CA, RBM22, GNAI3, PCDHA12, RPL29, SEC24B, ATF1, HSP90B1, AGRN, RCOR2,
AIFM1, FIP1L1, PFDN6, KRT24, PSMA2, OSBP, HIF1A, CCT6A, KPNB1, SRSF7, SRBD1, RPS12, MOV10, HDLBP, PCDH11X, FYN, CELSR3, DNAJA1, ATP5F1A, RPS29, RPL5, MYB, PHGDH, EIF2B2, HDAC2,
RASSF10, COPRS, PIN4, MIER2, HCFC1, TXN, MAP1LC3A, HHEX, CDC42BPA, SHOX, SERPINB12, DPY30, DSP, CFTR, PRPF31, ARHGAP17, SNRPD2, RPL15, AAK1, RPL7A, P4HB, NCOA5, KRT78, MLEC, RRN3,
KRT8, DHX57, ZNF282, PCDHA9, PTPN1, CHUK, THOC2, ARID4B, PKN1, PSMD11, PRPF4, POLR1F, SPEG, RPL11, RAB35, RPL22, PCDHGA1, PSMC2, KRT75, RPSA, UPF1, TTC9C, CACYBP, CDKN1B, USP39,
RAB11B, MAPK9, KCMF1, TSR1, TNRC6B, DCAF1, RPS15A, RBM12B, H2AC21, SACK1A, LIMA1, CSNK2B, GLRX3, KRT7, RPL18A, TTN, GRB2, BRAF, SQSTM1, HSPA1L, ILK, DNTTIP1, RRP1, NDUFA5, CADM1,
PSMC5, SF3B1, ABCA1, PDHB, ZNF638, CWC15, LCP1, DDX3X, ACTBL2, ACTR3, ACE, ACLY, CMAS, PPP1CC, LSM12, FAU, CDKN1A, TUBA8, H2BC3, PCDHB16, CTR9, CDC25B, BZW2, ING2, RNF213,
SEC61B, PRPF6, RING1, FN1, C2CD5, EFTUD2, RBM25, NEK1, DSC1, PFDN5, AP3M1, SF3B2, RPL31, RAC1, BRF1, NCAPG, MOB1A, SURF6, SLC25A3, RPL36, DHX30, MRPL9, H2AZ2, SMG1, RYBP,
UBA5, ZBTB33, L1CAM, CDK1, SRRT, DDA1, NCOR1, STMN1, TBL1XR1, FLII, RNF2, ABCE1, ATAD3B, PCDHB10, GATAD2A, DNAJC9, MICU1, RRP12, EIF3CL, PCDHB1, RPL35A, FURIN, RAD51AP1, RPS8, GABRR2,
MTA3, RRAD, MAP1S, IGF2BP3, EIF2S1, WDR77, KRT14, TFRC, TIA1, SYNCRIP, BRMS1, TMEM160, PRPF8, PIK3C2A, PCDH9, GPHN, IKBKE, PPP1R9B, ELAVL1, LRRC47, CKB, PPAN, RCC1, KRT1, MARK4,
MDN1, RPL30, STRBP, KPNA6, CENPB, SLC25A1, PSMB1, ISG15, LIG3, MRPL17, BID, TRA2B, HMGA2, VASP, RPS27L, FAT1, EPB41L3, ATP5F1C, TUBB4B, AMPH, RPL10A, EIF3M, IKZF1, SAP18, NAPG,
VBP1, PDCD2L, LGALS3BP, TRIM28, FBRS, ILF2, DHX38, ARMCX3, GSTP1, MAK16, RAB11FIP5, DNAJC13, MBD3, NUAK1, MAP7D1, APC, PUF60, HSP90AA1, TLN1, UBC, GRAMD1A, AKAP8, LIG1, PRP4K, AKR1C1,
AP3B1, UBE2L3, CDH13, SHC1, PTBP1, DYNC1H1, PSME3, PPL, DYNLL2, KDM5A, U2AF1, PICALM, WDR20, GGA1, MCCC2, ARHGEF10, UBA52, RSU1, ERLIN2, ACTA2, ARPC4, C18orf32, PSMA6, RAN, PSMD2,
ERCC6, SEC23B, IQGAP1, ANAPC5, ABCC1, MAP3K14, DTD1, HCK, SNRPA1, HDIP1, SNRPE, BRD2, NDUFS3, SLBP, BROX, NSMAF, EIF2B4, TCEAL1, RBMXL2, THRAP3, CEP57, AASDHPPT, PRICKLE1, PCDHGA5, HSPH1,
PELP1, MIER3, VHL, FGA, RPL38, PHKA2, RPS18, BMS1, DDR1, PPIA, EHMT2, PCDHB8, DDX1, JUP, MTREX, CAV1, UBB, RIGI, BIK, PCGF2, MAPK8, KRI1, ZMYND8, PRMT1, C11orf58,
FDFT1, SRSF4, MIF, CHAMP1, GPATCH2, DAXX, SIRT1, APOBEC3C, ADNP, TP53, SNRPG, ADK, RRP9, AIP, ZNF592, EIF3L, MYO1C, LRRC59, PDE4D, PDHA1, LARP7, MRPL4, PCDHGA6, PCDH12, YES1,
CCT2, FOSB, EZR, CHCHD2, NOP58, DHX9, ACVR1B, CALCOCO2, GTF2I, ZNF875, SUGT1, MYOCD, DVL2, FAT3, DVL3, AHCYL2, LMNA, MDH2, AGO2, CDH22, WWOX, RPL37A, EIF4E2, IFI16, PIAS1,
GABARAP, HNRNPCL1, RTF1, OLA1, BRMS1L, MRPL15, SKIC8, TAF1B, JMY, YWHAB, NUP188, LAMB2, HADHB, IGF2BP1, H2BC11, MARK3, APOE, CDH23, SCNN1A, PKD2, ARHGEF1, CDHR1, MSN, ZFC3H1, RBFA,
PKMYT1, SSRP1, HNRNPM, IARS1, PRPF19, FLOT1, PCDHB14, PAXIP1, S100A7, EXOSC9, HCLS1, DDIT3, ITCH, USP15, ZNF460, ADAM28, CAMKK2, TTLL12, UBTF, CHD3, NDUFV2, ALPK3, KRT10, RCOR1, CREB1,
DEPDC7, TICAM2, FSCN1, CTPS1, RRP15, DYNC1LI1, HNRNPUL1, MYH2, MYL12B, MRPS6, DDX24, FAT2, HSD17B4, ULK3, H4C6, DDX47, BEND5, IGSF8, COPB2, WDR70, PWWP2A, RTCB, CSNK1G2, SRP14, EEF1D,
PCDHA8, DAZAP1, XK, MAP3K3, KIR3DL1, SNRNP40, SRSF5, CAMK2G, CLTC, RELA, ANKRD17, FTO, HES6, MRPS14, ZNF217, GTF3C3, PPM1B, GADD45GIP1, PPP2R2D, HSPA4L, NMD3, AP3D1, ATP6V1B2, SPECC1, PABPC4,
MSH6, NUP98, TCP1, PRCC, PSMB2, NFATC1, HNRNPK, CTNNA1, RBM3, MRPL13, SCRIB, FLNB, CAP1, WDR55, PSEN2, BAG2, PRPF40A, CENPF, RUVBL2, HNRNPA0, SMARCA4, PAX3, DOCK7, H1-5, RPL17,
SPIN3, CLNS1A, NPHP1, CBX2, HSPG2, LARP4B, PCDHGB2, NR1H3, CAMK1D, EIF2B5, PCDH8, AKT1, MYL12A, ATF2, TNFAIP1, DGAT2L7P, PAICS, PDXK, LYZ, RBM12, ATG4A, AP2M1, MRPS34, ADH5, CDK2AP1,
PTK2B, CAPN1, SIN3A, LDHA, NAT10, PCDHGA12, HSPB8, POLR2I, FLOT2, EIF5A, CDK11B, TRANK1, PRDX2, MDM2, RANGAP1, HNRNPF, AIRIM, SMAD6, PA2G4, POLR2E, CDH18, RCC2, ATAD3A, GART, NARS1,
NMT1, GATAD1, PCGF1, TNK1, CNN3, YAF2, MTDH, HEBP1, DHX16, TMED9, SLC25A6, MACF1, IPO4, LRBA, PCDH10, H1-10, RAD9A, PFKP, STAT1, ANP32A, GANAB, RRP1B, RANBP2, MS4A1, OGT,
GMFB, RPN1, POLR1C, CDK2, RPL13A, SART1, LYN, TAB1, CDC34, PURA, MYL6, RBMX, EIF4E, RBM33, CSNK1G3, EIF5, TKT, NONO, MTHFD1L, CDK5, SUPT4H1, RPL12, SF3B4, POLDIP2, EFCAB14,
TUFM, EIF3G, SLC18A2, RPS3, DEK, MARS1, YWHAQ, BOLA2, SUPT16H, NKAPD1, SRPK1, PCDH15, SDC2, HNRNPR, EIF3D, NFKBIB, HNRNPA3, USP1, PRKAR2A, HNRNPDL, LGALS1, NRF1, ATG7, AP3B2, SNRNP70,
PCDHB3, YWHAZ, HMGN5, ACOX1, TNIK, SPTBN1, CDH3, HNRNPL, PDCD6IP, EEF1A2, YY1, CAD, CDH7, RIPK2, CRTAP, ARFGEF2, FGF2, KRT5, PLOD1, RSL1D1, CHMP2A, RPS28, CHD4, CORO1C, HSPA7,
BCAS2, HSPA12A, PRRC2A, KDM4A, STK38, MLLT1, NOL3, SEC16A, TFAP2A, SNAP23, CSTA, RBBP4, SRSF6, GOLGB1, CHTOP, PPM1G, ESCO2, DDX39B, POLR1E, GPATCH4, RPL10, MARK2, BAG6, NAPA, NFIL3,
MRPS23, XPO1, PCDHGA11, RNF111, SACK1H, ENO1, RPL3, RPS20, CDH9, CCDC158, RPS4X, ENO2, CASQ2, H2BC15, GAP43, SIRT7, PDAP1, SRSF11, RAD51, S100A8, PPP1R8, TGM3, GYS1, EIF3F, PCDHA4,
PTGES3, SART3, SNCAIP, MYBL1, COIL, ARR3, GAR1, OAT, PRKCB, ILF3, KRT77, KRR1, ITGA5, KEAP1, COPS2, VDR, LYAR, CDYL, PCDH11Y, MYBL2, HDAC5, PRPF39, NOP10, IKZF2, NPM1,
EIF3K, NELFE, TRPV4, SPI1, STK3, PCDHA3, ZW10, RPS19, YBEY, SMCHD1, CREM, TGFBR1, SEC24C, IMMT, GCH1, PCDHA6, IGF1R, HNRNPA2B1, ZNF510, VPS26A, SUPT5H, RPL13, COPS7A, PRKAA1, HSP90AB1,
PLD1, ZRANB2, ARRB1, NAP1L1, NKX2-5, USP7, TARBP1, TNP1, RPS25, TNRC18, MAPK6, GTPBP4, PPM1A, CCNT1, SNU13, USP20, ESR1, BMPR1A, PKHD1L1, DYNC1LI2, NCK2, SPIB, HMGB1, RPL4, ABCD3,
COXFA4, LRRC1, TAOK1, FXR1, CALR, HNRNPH3, G6PD, TIAL1, CBX4, PCDHA13, DVL1, MAP3K1, NKX1-1, CASP2, STIP1, G3BP1, CDK9, DDOST, DST, POP1, IPO5, PHF12, WDHD1, AARS1, BRCA1,
NSUN2, ASCC3, SMURF2, POLR2A, IDI1, BHLHE40, RAD54L2, MAPT, PSMA7, POLR2G, GDI2, SHQ1, CAPZB, SLITRK1, NUMA1, NOLC1, ARL2, USP11, PCDHB12, RNF138, ERCC3, CCDC59, PCDHAC1, KHDRBS2, EIF3I,
PDIA4, JUN, PIK3R1, DKC1, PRKAG2, BSN, PCDHA11, PRKD2, PAK5, ACTC1, STX4, IFRD1, PPP1R1B, GRWD1, RBM17, PPP1CB, CEP76, PCDHGC3, MIDEAS, EEF2, GGA3, PCDH19, MTAP, KIF5C, DYRK1A,
MEF2C, PCDHB7, ARL6IP4, DCHS1, KRT15, TGM2, PSMB3, ACTA1, SAP30BP, HMG20B, SPAG9, RERE, CLK1, GMPS, ARHGAP21, CDK12, YAE1, CENPE, TMED7, EIF2S3, PGK1, MYL4, EPB41L1, RBBP7, ERH,
ARPC5, DBN1, IMPDH2, TUBB6, PCDHB11, SETD2, SPP1, XRN2, CDH10, INSR, KRT9, BAG4, DDX20, NUP93, ARF6, PRKACB, MAP2K2, PRKAA2, LSM14A, PDCD4, PUM3, PCDHGA2, SSBP1, WASF2, ESYT2,
EGFR, GPC4, KPNA3, CLTCL1, RPA2, CSTB, MAP3K7, RPS6KA4, UBR5, PIM1, HSPA1B, ALYREF, IQCB1, ZNF516, STK33, CHD7, PCDHB5, FLG2, HSPA8, GPN3, ANXA1, VTN, PDCD5, CCT5, RAP1B,
SNRPB, PCDHGA10, GID8, RPL7, CTNND1, MAPRE1, ZC3H8, SERPINB3, OBSL1, TUBA4A, MAF1, HECW2, COPE, PTPN18, RPS14, SAP30, MTHFD1, LARP1, RGS19, CDC37, ZHX1, PCDHGB6, SNRNP200, VIM, RBBP6,
STON2, PLK4, H2BC12L, PARK7, RREB1, WAS, RPL23A, QKI, COPB1, APOB, PCDHGA8, RASSF5, DDX6, MEF2A, ALKBH5, CTTN, DDB1, MAP1B, HMGN1, TRIM21, UBE2R2, EIF3E, MCM3, MYH10, KRT31,
SEC22B, NDUFA9, PDPK1, FRYL, PRPS2, MRPL58, STX1A, PDCD6, MYBBP1A, ATP2A2, BCAM, EEF1B2, RNPS1, ADCK1, MGMT, HMGA1, PRDX1, DYNLL1, PPP1R9A, ZMYM2, CANX, PDCL, CTBP1, RACK1, IRS4,
H1-1, LIMK2, FNBP4, PPBP, NIP7, KARS1, SMC2, ZBTB2, MRPS31, MRTO4, DAB2, CPSF7, CD2BP2, GSE1, TWIST1, PPP2R1A, MYH9, ECPAS, AP3S1, AFDN, ZNF639, EIF4A1, CKAP4, TFG, CHEK1,
TBC1D4, RANBP9, NEK11, TECR, BUB3, CPSF6, PHC3, IGF2BP2, FBL, MAP3K4, MRPS35, CALD1, CSNK1A1L, TAF1D, FLNC, YTHDF2, KRT27, SFPQ, TSLIG3A, AHNAK, TUBB4A, RPS2, IDS, WDR5, ZYX,
SPATS2L, ZCCHC8, DENND3, BOP1, PCDH18, UBR1, GCA, GAK, TUBB3, DLD, COQ8A, PFDN2, CELSR2, HSPD1, PTPN13, EIF4H, MARK1, PEX5, ITGB4, MLLT3, PKN3, SRP9, SAP130, HNRNPH1, RPS24,
COL17A1, FASN, GFM2, SAFB, DOK2, KRT73, RPL28, PSMC6, SLC9A5, KRT17, TAF15, EEF1A1, SRSF9, NCOR2, ATP5F1B, YBX3, EIF2AK1, HNRNPH2, PGAM5, H2BC1, SAG, BIRC5, SLC25A5, PCDHB4, FOXK2,
SRI, FOXK1, MAZ, RPL6, PDE4A, RNF7, HADHA, ANP32B, EPS15, ESYT1, AKAP11, CTNNB1, DDX18, CDH8, DNAJC7, FOS, PLS3, PLRG1, YTHDC2, GSN, EEF1G, EIF4EBP1, TESK2, TFPI, EIF2AK4,
PSMG1, RCBTB1, SF3A3, TERF1, ASAP1, KDM3A, BRD4, AHCY, H2AJ, IGFBP1, SF1, SLC4A1AP, SET, RB1, STK10, POLR1B, BTK, TUBB2A, ITGB1, CPNE1, CLIP1, HNRNPC, COL8A1, RAB5C, TCF7L2,
ZNF267, UBR4, ZNF521, TARDBP, BMP2K, EIF2S2, MAMDC2, RPS13, KRT18, DSG1, SNRPB2, CDH6, BEND3, HMGB2, THOC6, RPL27, NFKB1, CAT, SSB, SAR1A, MVP, TELO2, STAMBPL1, NFKBIA, NCAPH,
TUBA1A, HNF4A, QARS, TRERF1, NEK9, KLF1, MKI67, UTP14A, PCDHGC5, CCDC85C, SMR3B, CWC27, HOXC9, MYC, TH, MPHOSPH10, PIN1, MRPL41, ACACA, TUBA3C, TSPY1, GTF2F1, ITGA4, FUS, RPS9,
SMARCAD1, AURKA, ACTB, CLIC1, NKAP, DCK, INF2, IQGAP2, AHCYL1, TNPO1, SAP30L, EXOSC2, SLC39A7, HSPA9, PRKCA, BMI1, NBN, CD5, CFDP1, PCDHA5, STAU1, CAPRIN1, PABPC3, DGKZ, CUL4B,
EPHA7, DHX8, PFKL, HSF1, LEF1, VAPA, HLF, GFM1, SUDS3, EIF5A2, HSPB1, SFN, PNN, GSK3A, CAVIN1, SRSF3, DLAT, GLUD1, PGR, HDAC3, SLX1B, MPP1, NOP2, RAE1, SRSF2,
GSK3B, LGALS3, H2AC1, PAFAH1B2, SND1, WDR48, ING1, HNRNPA1, IGF2R, MIER1, KIDINS220, LASP1, ARNT, NUP155, RNF17, EIF3B, SIN3B, RPS6KA6, ST13, ZC3H13, ZCCHC3, MRPS16, HNRNPUL2, THOC5, FBRSL1,
NAF1, EPPK1, IGFBP3, NXF1, DDX21, DNAJB1, C1orf35, SAT1, ACTG1, CDH17, A2M, NASP, RPL35, FAM151B, RPA1, PSMD13, RAB10, IRF2, ACTG2, SAXO6, ICAM1, PPID, KPNA4, TLE1, PCDHB6,
PRDX3, YWHAG, CIRBP, SEC61A1, PRKAG1, RBM10, NLK, NCAPD2, CCNL1, CDK7, PML, CDC25C, EPRS1, ADGRB1
